Organism: Canis lupus familiaris
Source: Gene Ontology annotations
Aspect: biological process
Evidence codes: IEA electronic annotation

Genes annotated directly (1):
- CD74 (CD74 molecule): involved in, IEA

Further genes annotated to more specific terms (8):
- ALOX5AP (arachidonate 5-lipoxygenase activating protein)
- CDADC1 (cytidine and dCMP deaminase domain containing 1)
- MIF (macrophage migration inhibitory factor)
- PNPT1 (polyribonucleotide nucleotidyltransferase 1)
- PXDN (peroxidasin)
- SCARA5 (scavenger receptor class A member 5)
- SIGMAR1 (sigma non-opioid intracellular receptor 1)
- SLC1A5 (solute carrier family 1 member 5)

GO term: protein trimerization
The formation of a protein trimer, a macromolecular structure consisting of three noncovalently associated identical or nonidentical subunits.
Identifier: GO:0070206
Synonyms: protein trimer assembly; protein trimer biosynthesis; protein trimer biosynthetic process; protein trimer formation
Parent terms: is a protein complex oligomerization
Child terms with annotated genes: protein homotrimerization (8)
